Organism: Saccharomyces cerevisiae S288C
Source: Gene Ontology annotations
Aspect: molecular function
Evidence codes: IDA direct assay

Genes annotated directly (1):
- GCG1: enables, IDA PMID:23070364

GO term: gamma-glutamylcyclotransferase activity
Catalysis of the reaction: (5-L-glutamyl)-L-amino acid = 5-oxoproline + L-amino acid.
Identifier: GO:0003839
Synonyms: (5-L-glutamyl)-L-amino-acid 5-glutamyltransferase (cyclizing); gamma-glutamyl-amino acid cyclotransferase activity; gamma-L-glutamylcyclotransferase activity; L-glutamic cyclase activity
Parent terms: is a amidine-lyase activity
